NR1I3 (nuclear receptor subfamily 1 group I member 3)
Homo sapiens, ChEA3 tissue library, skin

Content: genes co-expressed with the factor in samples of this tissue

Co-expressed genes (300):
LILRA2 SVOP RP11-229P13.2 CYP3A43 AC110926.4 RP11-566K19.12 MTND4P30 NLRP12 PDCD6IPP2 CFAP97D1 PHKG1 RPS6P20 BCL2L15 AC016712.1 CTC-543D15.1 ZDHHC8BP AP006285.1 AP006285.2 POLN YWHAQP5 ACOXL SLAMF6 LYL1 ADRA1A KCNK3
LINC03042 SLC26A8 ATP1A4 MYT1L UNGP1 AGBL4 SIGLEC11 PRSS40A PSPN TCF23 NOS2P3 CEACAM22P CATIP RHBG ARL11 MARCKSL1P2 DMBT1L1 MDS2 FRRS1L IAPP P2RX5-TAX1BP3 MTCO1P25 RP11-153I24.5 HMGB1P39 WNT9B
RP11-288E14.2 RP11-809N15.3 MEFV VENTXP4 CLEC4C MKRN9P RSPH10B2 STMND1 SLC30A2 AC111200.2 AC005176.2 ZNF385C CRTAM NPHS1 CCDC62 EEF1A1P8 SPIB FCRL2 PTCHD1 RP11-77H9.1 TMPRSS11BNL CTD-2521M24.4 ABHD1 TMSB4XP4 SNTG1
CNBD2 NWD1 AL354828.1 CRX OTUD6A SULT2A1 ZIM3 DGKB HAMP ADGRD2 ATP6V0D2 KCTD19 C1orf167 AQP6 TLR10 FFAR4 FRMPD3 RP11-586D19.1 CCDC198 CSTL1 FTLP2 RP11-804M7.1 RP11-339B9.1 GP2 CABP4
SAR1A ACTG1P9 DAND5 AC063976.7 FTLP3 GOLGA6L22 DPYSL2 RP11-483G21.3 ZNF835 SLC22A11 SLC36A3 CIROZ SLC36A2 NMUR1 LRRD1 SEC14L4 KCNA7 CYP17A1 AC156455.2 SCN11A AC009967.3 CYP1A2 RP11-362F19.2 SLA2 AC105339.1
CAGE1 TBXA2R ANKRD62 RP11-58E21.1 ZNF969P ZFR2 ATP5F1EP2 FAM153CP ONECUT3 IZUMO1 IZUMO2 GAPDHP72 VSIG1 EXOC3L2 CCDC27 IYD BSND RP11-553P9.1 SLC13A5 CMB9-22P13.1 FLJ42102 TMEM78 CTD-2542C24.2 CYP8B1 TBX6
TMEM191C ARHGDIG RP11-624J6.2 FKBP1C RP11-270M14.1 RP11-49K24.6 EEF1GP1 AAMDC FNIP1 IFITM2 SLC28A2 ADAM29 SCIMP SEC22B CTRC RP11-124D2.7 ACTG1P11 ACTG1P2 ASB18 TMEM266 CTC-260F20.3 DNAAF6 IFT20 BEND2 GSTT4
ZNF843 AC073551.1 POU5F1B RP11-208P4.1 MRPS17P1 RP11-310N16.1 LPO PDE4C APOC1P1 SYT5 CDH17 MOBP OR51E2 ABCC13 RP11-69L16.5 NCMAP RP11-333E13.4 FCAR PRR27 NPFFR1 SIGLEC8 BICC1 MARCKS AGXT EEF1A1P28
UPB1 CTB-167G5.6 ACSL6 MRLN RP11-480I12.9 PLA2G2C TERB1 PLEKHD1 SH2D6 USHBP1 F2RL3 MINAR2 SCN3B TMEM145 TAF1L CAPZA1 TMEM105 NYAP2 FUT6 PRXL2C MISO1 PTGES3L MAST1 SLC52A1 EEF1A1P38
CTTN SRARP RP11-1348G14.1 WBP2NL DOCK8-AS1 RPL3P7 RP11-551L14.4 CTB-134H23.3 TLCD3B TPTE2P2 ATP1B4 WFDC8 BNIP3P28 KCNE3 HSD17B13 LGSN BNIP3P37 RP11-347C12.3 KCNC2 CELA2A PCDH11Y CTD-2063L20.1 AC019109.1 KLF2P4 ELOCP33
RP13-198D9.4 MSANTD1 CTD-2547L16.3 TTC16 RP11-34P1.1 ZNF713 PDZD7 HCAR1 RP13-130D24.1 RP11-111F16.2 PDILT RP11-9D8.1 CHP1 SKP1 PRAM1 OTOA CDH7 DFFB CASP16P AC010886.2 AC018738.2 TVP23A ABCC6 Z97634.3 IAH1
RPL21P7 RAP2B CCNB3P1 SLIRP-OT1 SWSAP1 CDH18 RPS16P9 KBTBD12 EEF1A1P14 TMEM169 RP11-23E10.4 TAS2R4 RP11-365F18.3 SPCS2P4 NBPF17P MORN3 CSNK1A1 PSME2P2 IL40 RP11-85G20.2 SLC5A5 SLC7A9 AC012454.4 RP11-169K16.8 AL049794.1
